Organism: Rattus norvegicus
Source: Alliance of Genome Resources disease annotations
Evidence codes: IEA electronic annotation

Associated genes (9):
- Xpr1 (xenotropic and polytropic retrovirus receptor 1): implicated via orthology, IEA based on XPR1 (Hsa)
- Naa60 (N(alpha)-acetyltransferase 60, NatF catalytic subunit): implicated via orthology, IEA based on NAA60 (Hsa)
- Jam2 (junctional adhesion molecule 2): implicated via orthology, IEA based on JAM2 (Hsa)
- Rrp12 (ribosomal RNA processing 12): implicated via orthology, IEA based on RRP12 (Hsa)
- Myorg (myogenesis regulating glycosidase): implicated via orthology, IEA based on MYORG (Hsa), Myorg (Mmu)
- Pdgfrb (platelet derived growth factor receptor beta): implicated via orthology, IEA based on PDGFRB (Hsa), Pdgfrb (Mmu)
- Pdgfb (platelet derived growth factor subunit B): implicated via orthology, IEA based on PDGFB (Hsa)
- Slc20a2 (solute carrier family 20 member 2): implicated via orthology, IEA based on SLC20A2 (Hsa), Slc20a2 (Mmu)
- Cmpk2 (cytidine/uridine monophosphate kinase 2): implicated via orthology, IEA based on CMPK2 (Hsa)

Further genes annotated to more specific terms (9):
- Rnaseh2b (ribonuclease H2, subunit B)
- Samhd1 (SAM and HD domain containing deoxynucleoside triphosphate triphosphohydrolase 1)
- Lsm11 (LSM11, U7 small nuclear RNA associated)
- Rnaseh2a (ribonuclease H2, subunit A)
- Adar (adenosine deaminase, RNA-specific)
- Trex1 (three prime repair exonuclease 1)
- Rnaseh2c (ribonuclease H2, subunit C)
- Isg15 (ISG15 ubiquitin-like modifier)
- Ifih1 (interferon induced with helicase C domain 1)

Disease: basal ganglia calcification
A basal ganglia disease characterized by the presence of abnormal calcium deposits of unknown cause in the brain; has symptom dementia, psychosis, mood swings and loss of acquired motor skills.
Identifier: DOID:0060230
Synonyms: Fahr disease
Parent terms: is a calcinosis; is a basal ganglia disease
Child terms with annotated genes: Aicardi-Goutieres syndrome (8); immunodeficiency 38 (1)
